Organism: Homo sapiens
Source: Human Phenotype Ontology gene annotations

Genes with this phenotype in their diseases (57):
- ABCD1 (ATP binding cassette subfamily D member 1): X-linked cerebral adrenoleukodystrophy (ORPHA:139396, frequent)
- ACP5 (acid phosphatase 5, tartrate resistant): Spondyloenchondrodysplasia (ORPHA:1855, occasional)
- ALDH18A1 (aldehyde dehydrogenase 18 family member A1): Autosomal recessive spastic paraplegia type 9B (ORPHA:447760, occasional)
- AMPD2 (adenosine monophosphate deaminase 2): hereditary spastic paraplegia 63 (OMIM:615686, 1/1); Autosomal recessive spastic paraplegia type 63 (ORPHA:401805, occasional)
- AP4B1 (adaptor related protein complex 4 subunit beta 1): hereditary spastic paraplegia 47 (OMIM:614066); Severe intellectual disability and progressive spastic paraplegia (ORPHA:280763, occasional)
- AP4E1 (adaptor related protein complex 4 subunit epsilon 1): Severe intellectual disability and progressive spastic paraplegia (ORPHA:280763, occasional)
- AP4M1 (adaptor related protein complex 4 subunit mu 1): Severe intellectual disability and progressive spastic paraplegia (ORPHA:280763, occasional)
- AP4S1 (adaptor related protein complex 4 subunit sigma 1): Severe intellectual disability and progressive spastic paraplegia (ORPHA:280763, occasional)
- ARID2 (AT-rich interaction domain 2): Coffin-Siris syndrome 6 (OMIM:617808, 1/1)
- ATP13A2 (ATPase cation transporting 13A2): autosomal recessive spastic paraplegia type 78 (OMIM:617225, 2/5); Autosomal recessive spastic paraplegia type 78 (ORPHA:513436, frequent)
- CA2 (carbonic anhydrase 2): Osteopetrosis with renal tubular acidosis (ORPHA:2785, occasional)
- CDC42 (cell division cycle 42): Takenouchi-Kosaki syndrome (ORPHA:487796, frequent); Takenouchi-Kosaki syndrome (OMIM:616737)
- CLPB (ClpB family mitochondrial disaggregase): 3-methylglutaconic aciduria type 7a (OMIM:619835, 2/6)
- COL4A1 (collagen type IV alpha 1 chain): autosomal dominant familial hematuria-retinal arteriolar tortuosity-contractures syndrome (OMIM:611773, 5/9)
- CYP27A1 (cytochrome P450 family 27 subfamily A member 1): cerebrotendinous xanthomatosis (OMIM:213700)
- DEGS1 (delta 4-desaturase, sphingolipid 1): leukodystrophy, hypomyelinating, 18 (OMIM:618404)
- DNM1L (dynamin 1L): Autosomal dominant optic atrophy, classic form (ORPHA:98673, very rare)
- DPM2 (dolichyl-phosphate mannosyltransferase subunit 2, regulatory): Congenital muscular dystrophy with intellectual disability and severe epilepsy (ORPHA:329178, occasional)
- DPM3 (dolichyl-phosphate mannosyltransferase subunit 3, regulatory): muscular dystrophy-dystroglycanopathy type B15 (OMIM:618992, 1/1)
- FA2H (fatty acid 2-hydroxylase): hereditary spastic paraplegia 35 (OMIM:612319)
- FBXO22 (F-box protein 22): Tayoun-Maawali syndrome (OMIM:621184, 3/14)
- FKRP (fukutin related protein): Congenital muscular dystrophy with intellectual disability (ORPHA:370968, occasional)
- GALC (galactosylceramidase): Infantile Krabbe disease (ORPHA:206436, frequent)
- GFAP (glial fibrillary acidic protein): Alexander disease type II (ORPHA:363722, frequent)
- GMPPB (GDP-mannose pyrophosphorylase B): Congenital muscular dystrophy with intellectual disability (ORPHA:370968, occasional)
- HIKESHI (heat shock protein nuclear import factor hikeshi): leukodystrophy, hypomyelinating, 13 (OMIM:616881, 6/6)
- ISCA2 (iron-sulfur cluster assembly 2): multiple mitochondrial dysfunctions syndrome 4 (OMIM:616370)
- KCNN2 (potassium calcium-activated channel subfamily N member 2): neurodevelopmental disorder with or without variable movement or behavioral abnormalities (OMIM:619725, 1/10)
- LAMA1 (laminin subunit alpha 1): ataxia - intellectual disability - oculomotor apraxia - cerebellar cysts syndrome (OMIM:615960)
- LARGE1 (LARGE xylosyl- and glucuronyltransferase 1): muscular dystrophy-dystroglycanopathy type B6 (OMIM:608840, 1/1); Congenital muscular dystrophy with intellectual disability (ORPHA:370968, occasional)
- LMX1B (LIM homeobox transcription factor 1 beta): 9q33.3q34.11 microdeletion syndrome (ORPHA:495818, occasional)
- LYRM7 (LYR motif containing 7): mitochondrial complex III deficiency nuclear type 8 (OMIM:615838, 7/7)
- MEF2C (myocyte enhancer factor 2C): neurodevelopmental disorder with hypotonia, stereotypic hand movements, and impaired language (OMIM:613443, occasional)
- MTHFR (methylenetetrahydrofolate reductase): Homocystinuria due to methylene tetrahydrofolate reductase deficiency (ORPHA:395, frequent)
- OPA1 (OPA1 mitochondrial dynamin like GTPase): Autosomal dominant optic atrophy, classic form (ORPHA:98673, very rare)
- POMT1 (protein O-mannosyltransferase 1): Congenital muscular dystrophy with intellectual disability (ORPHA:370968, occasional)
- POMT2 (protein O-mannosyltransferase 2): Congenital muscular dystrophy with intellectual disability (ORPHA:370968, occasional)
- PPIB (peptidylprolyl isomerase B): Autosomal dominant optic atrophy, classic form (ORPHA:98673, very rare)
- PSAP (prosaposin): metachromatic leukodystrophy due to saposin B deficiency (OMIM:249900); combined PSAP deficiency (OMIM:611721); Infantile Krabbe disease (ORPHA:206436, frequent)
- RAC1 (Rac family small GTPase 1): Microcephaly-corpus callosum and cerebellar vermis hypoplasia-facial dysmorphism-intellectual disability syndrome (ORPHA:500159, occasional)
- RFWD3 (ring finger and WD repeat domain 3): Fanconi anemia, complementation group W (OMIM:617784)
- RTTN (rotatin): Microcephalic cortical malformations-short stature due to RTTN deficiency (ORPHA:468631, occasional)
- SCO2 (synthesis of cytochrome C oxidase 2): cardioencephalomyopathy, fatal infantile, due to cytochrome c oxidase deficiency 1 (OMIM:604377, 1/1)
- SEPSECS (Sep (O-phosphoserine) tRNA:Sec (selenocysteine) tRNA synthase): pontocerebellar hypoplasia type 2D (OMIM:613811)
- SHANK3 (SH3 and multiple ankyrin repeat domains 3): Phelan-McDermid syndrome (OMIM:606232, occasional)
- SNAPIN (SNAP associated protein): neurodevelopmental disorder with structural brain abnormalities and craniofacial abnormalities (OMIM:621393, 1/1)
- SPG11 (SPG11 vesicle trafficking associated, spatacsin): hereditary spastic paraplegia 11 (OMIM:604360)
- SSR4 (signal sequence receptor subunit 4): SSR4-CDG (ORPHA:370927, occasional)
- STXBP1 (syntaxin binding protein 1): 9q33.3q34.11 microdeletion syndrome (ORPHA:495818, occasional)
- SUGCT (succinyl-CoA:glutarate-CoA transferase): Glutaric acidemia type 3 (ORPHA:35706, occasional)
- SUMF1 (sulfatase modifying factor 1): mucosulfatidosis (OMIM:272200)
- TBCK (TBC1 domain containing kinase): TBCK-related encephalopathy-severe hypotonia-craniofacial dysmorphism syndrome (ORPHA:488632, frequent)
- TREX1 (three prime repair exonuclease 1): retinal vasculopathy with cerebral leukoencephalopathy and systemic manifestations (OMIM:192315)
- TSEN54 (tRNA splicing endonuclease subunit 54): pontocerebellar hypoplasia type 2A (OMIM:277470)
- UBA1 (ubiquitin like modifier activating enzyme 1): Infantile-onset X-linked spinal muscular atrophy (ORPHA:1145, occasional)
- VPS11 (VPS11 core subunit of CORVET and HOPS complexes): VPS11-related autosomal recessive hypomyelinating leukodystrophy (ORPHA:466934, frequent)
- WARS2 (tryptophanyl tRNA synthetase 2, mitochondrial): WARS2-related combined oxidative phosphorylation defect (ORPHA:572798, frequent)

Further genes annotated to more specific terms (97):
AARS1 AARS2 ABCC9 ABHD16A ACTA2 ACTL6B AFG2B AHDC1 AP5Z1 ARHGAP31 ARSA ASL ATXN7L3 BRF1 CARS1 CDK13 CLCN4 CNBP CNKSR2 CNTNAP2 CPLX1 CTBP1 CTCF DBR1 DDHD2
DLL4 DOCK6 EDEM3 EOGT ERCC2 ERCC3 ESAM FAM177A1 FARSA FBXL4 FCSK FGFRL1 GM2A GNB2 GTF2E2 GTF2H5 HK1 IBA57 IKBKG KDM5A KICS2 LETM1 LIPT2 LONP1 MAU2
MED16 MMACHC MORC2 MPLKIP MPV17 NDUFC2 NEUROD2 NOTCH1 NOTCH3 NRCAM NRROS NSD2 OCRL ODC1 PAK1 PC PDHA1 PDHB PDHX PLAA PPFIBP1 PRORP PRR12 PTPMT1 PUF60
RAB3GAP2 RBPJ RNF113A RNU4-2 RNU5B-1 RPL10 SELENOI SON SPG21 SPOUT1 STRADA TARS1 TET3 TMEM222 TPRKB TRMT1 TRPM3 UNC13A UQCC3 USP7 WHCR ZFX

Phenotype: Abnormal periventricular white matter morphology
A structural abnormality of the myelinated axons (white matter) located near the cerebral ventricles.
Identifier: HP:0002518
Synonyms: Abnormality of the periventricular white matter
Parent terms: is a Leukoencephalopathy; is a Abnormal cerebral white matter morphology
Child terms with annotated genes: Periventricular leukomalacia (61); Periventricular cysts (19); Periventricular white matter hyperintensities (27)
